microRNA set: regulation of mismatch repair (GO:0032423)
Species: Homo sapiens
Database: miEAA, GO Annotations indirect mature

microRNAs (26):
hsa-miR-103a-3p, hsa-miR-107, hsa-miR-1246, hsa-miR-15a-5p, hsa-miR-15b-5p, hsa-miR-16-5p, hsa-miR-195-5p, hsa-miR-208a-3p, hsa-miR-208b-3p, hsa-miR-2278, hsa-miR-3148, hsa-miR-34a-3p, hsa-miR-34a-5p, hsa-miR-34b-5p, hsa-miR-34c-3p, hsa-miR-3617-5p, hsa-miR-374a-3p, hsa-miR-424-5p, hsa-miR-4496, hsa-miR-4668-5p, hsa-miR-497-5p, hsa-miR-499a-5p, hsa-miR-582-3p, hsa-miR-641, hsa-miR-6501-3p,
hsa-miR-6838-5p
